Organism: Mus musculus
Source: CellMarker 2.0
Tissue: Peripheral blood
Condition: normal

Marker genes (1):
- Nrp1 (neuropilin 1): experiment (PMID 24170313)

Cell type: Induced regulatory T (Treg) cell, Peripheral blood
Cell Ontology: CL:0000902
Papers: Induced and thymus-derived Foxp3+ regulatory T cells share a common niche. European journal of immunology 2013 (PMID 24170313)
